# ACTIN FILAMENT BUNDLE

Organism: Homo sapiens
Source: Enrichr library COMPARTMENTS Curated 2025
Set type: proteins located in a subcellular compartment
Resource: https://compartments.jensenlab.org/Search

Genes (55):
ABLIM1, ABLIM3, ACTA1, ACTL8, ACTN1, AMOT, CNN2, CORO1B, DAAM1, FAM107A, FBLIM1, FSCN1, LDB3, LIMA1, LIMCH1, LPP, LUZP1, MARCKS, MYH10, MYH9, MYL12B, MYL9, MYLK, NEBL, PALLD,
PDLIM1, PDLIM2, PDLIM3, PDLIM4, PDLIM5, PDLIM7, PGM5, PLS1, PLS3, PRICKLE4, PTK2, PXDN, RFLNA, RFLNB, SEPTIN11, SEPTIN12, SEPTIN7, SEPTIN9, SIPA1L3, SORBS1, SYNPO, SYNPO2, TOX4, TPM1, TPM3,
TPM4, TRIP6, UNC13D, VIL1, ZYX
